MP:0000939 decreased motor neuron number
Mus musculus, Enrichr library MGI Mammalian Phenotype 2017

Set type: genes associated with a phenotype

Genes (46):
- Phox2a (paired-like homeobox 2a)
- Kiss1r (KISS1 receptor)
- Kidins220 (kinase D-interacting substrate 220)
- Lepr (leptin receptor)
- Cp (ceruloplasmin)
- Cntf (ciliary neurotrophic factor)
- Gbx1 (gastrulation brain homeobox 1)
- Kif5c (kinesin family member 5C)
- Gdpd5 (glycerophosphodiester phosphodiesterase domain containing 5)
- Clcf1 (cardiotrophin-like cytokine factor 1)
- Scyl1 (SCY1-like 1 (S. cerevisiae))
- Igf1 (insulin-like growth factor 1)
- Gphn (gephyrin)
- Neurog2 (neurogenin 2)
- Olig2 (oligodendrocyte transcription factor 2)
- Smn1 (survival motor neuron 1)
- Clp1 (CLP1, cleavage and polyadenylation factor I subunit)
- Ret (ret proto-oncogene)
- Rnd3 (Rho family GTPase 3)
- Lrp8 (low density lipoprotein receptor-related protein 8, apolipoprotein e receptor)
- Gas7 (growth arrest specific 7)
- Hhat (hedgehog acyltransferase)
- Nrg1 (neuregulin 1)
- Dync1h1 (dynein cytoplasmic 1 heavy chain 1)
- Nmnat2 (nicotinamide nucleotide adenylyltransferase 2)
- Lmx1b (LIM homeobox transcription factor 1 beta)
- Crlf1 (cytokine receptor-like factor 1)
- Nkx6-1 (NK6 homeobox 1)
- Sod1 (superoxide dismutase 1, soluble)
- Ntrk2 (neurotrophic tyrosine kinase, receptor, type 2)
- Als2 (alsin Rho guanine nucleotide exchange factor)
- Gfra1 (glial cell line derived neurotrophic factor family receptor alpha 1)
- Nefm (neurofilament, medium polypeptide)
- Ntf3 (neurotrophin 3)
- Etv4 (ets variant 4)
- Gdf15 (growth differentiation factor 15)
- Hoxc10 (homeobox C10)
- Ngfr (nerve growth factor receptor (TNFR superfamily, member 16))
- Egr3 (early growth response 3)
- Gdnf (glial cell line derived neurotrophic factor)
- Col25a1 (collagen, type XXV, alpha 1)
- Vit (vitrin)
- Lif (leukemia inhibitory factor)
- Lifr (LIF receptor alpha)
- Cntfr (ciliary neurotrophic factor receptor)
- Afg3l2 (AFG3-like AAA ATPase 2)
